Phenotype: embryonic heart cardioblast
Species: Drosophila melanogaster
Database: FlyBase phenotype annotations (phenotypic class, or the anatomical structure affected)
Description: Cardioblast which is a precursor of embryonic/larval heart cardial cell in the posterior dorsal vessel. During stage 14, these cells increase in size and elongate in the transverse axis to adopt a columnar shape.
Identifier: FBbt:00007322
Parent terms: is a embryonic cardioblast
Child terms with annotated genes: embryonic heart ostial cardioblast (5)

Genes whose perturbation gives this phenotype (15):
- Dscam1 (Down syndrome cell adhesion molecule 1): Dscam1<1> PMID:27618756; Dscam1<05518> PMID:27618756
- fra (frazzled): fra<3> PMID:27618756
- fzr (fizzy-related): fzr<ie28> (late embryonic stage) PMID:29898917
- kuz (kuzbanian): kuz<R1-4> (increased number) PMID:16713197; kuz<e29-4> PMID:16713197; kuz<3> (increased number) PMID:16713197; 5 more
- mam (mastermind): mam<J1-202> (increased number) PMID:16713197; mam<J2-202> (increased number) PMID:16713197; mam<S2-29> (increased number) PMID:16713197
- Mmp1 (Matrix metalloproteinase 1): Mmp1<Q112stop> PMID:28192468
- Mmp2 (Matrix metalloproteinase 2): Mmp2<W307stop> PMID:28192468
- mys (myospheroid): mys<1> PMID:22353787
- numb (numb): numb<2> (embryonic stage 16) PMID:19906847
- robo1 (roundabout 1): robo1<1> PMID:27618756
- robo2 (roundabout 2): robo2<lea-2> PMID:27618756
- scb (scab): scb<2> PMID:22353787
- sli (slit): sli<2> PMID:27618756
- spdo (sanpodo): spdo<G104> PMID:19906847
- unc-5 (unc-5): unc-5<8> PMID:27618756

Further genes annotated to more specific terms (4):
- pnt (pointed)
- bib (big brain)
- htl (heartless)
- edl (ETS-domain lacking)
